# labour

Organism: Homo sapiens
Source: Harmonizome dataset GeneRIF Biological Term Annotations
Set type: biological term
Association: gene-biological term associations from literature-supported statements describing functions of genes
Measurement: association by literature curation

Genes (45):
PTGS1 ACVR2A MMP9 CEBPB SDC3 FOXO1 OXT CXCL8 AKR1D1 INHBA ACVR1B OXTR NPPB RXRA GJA1 SERPINE1 PPARA IGFBP1 ENG LEP PTGS2 FLT1 PGRMC1 IL1A PGR
PON2 KCNJ8 HSD11B2 TNF SLIT3 KCNMA1 KCNJ11 ACVR2B ITGA5 PON1 LGALS13 MMP3 CCL7 NFKB1 VEGFA PTGFR PTGER3 ACVR1 KDM5A CRHR1
